phosphatidylinositol-4,5-bisphosphate binding
Schizosaccharomyces pombe, Gene Ontology annotations

Binding to phosphatidylinositol-4,5-bisphosphate, a derivative of phosphatidylinositol in which the inositol ring is phosphorylated at the 4' and 5' positions.

Identifier: GO:0005546
Synonyms: 1-phosphatidyl-1D-myo-inositol 4,5-bisphosphate binding; phosphatidylinositol 4,5-bisphosphate binding; PtdIns(4,5)P2 binding
Parent terms: is a phosphatidylinositol phosphate binding; is a phosphatidylinositol bisphosphate binding
Aspect: molecular function
Evidence codes: EXP inferred from experiment; IBA biological aspect of ancestor; IDA direct assay; IEA electronic annotation; IMP mutant phenotype; NAS non-traceable author statement; TAS traceable author statement

Genes annotated directly (11):
- duc1 (protein duc1): enables, IMP PMID:39239853
- ent1 (epsin): enables, IDA PMID:15659877
- exo70 (exocyst complex subunit Exo70): enables, TAS (occurs in plasma membrane; part of exocytosis) PMID:28765280; IEA
- mid1 (anillin-related medial ring protein Mid1): enables, IDA PMID:25959226
- mid2 (septin ring organizing protein): enables, TAS PMID:28784611
- num1 (dynein-anchoring factor Num1): enables, EXP PMID:28292899
- opy1 (protein opy1): enables, IDA PMID:33172987
- rng10 (protein Rng10): enables, IDA PMID:30840879
- sec3 (exocyst complex subunit Sec3): enables, TAS (occurs in plasma membrane; part of exocytosis) PMID:28765280
- ste7 (meiosis specific arrestin family membrane adaptor Ste7): enables, EXP PMID:41844616
- ync13 (Munc family exocytic/endocytic regulator Ync13): enables, IDA PMID:30044717

Genes annotated directly: enables, IBA (4):
bzz1, shd1, sin1, yap18

Complexes and other annotated entities (1):
- Exocyst complex: enables, NAS PMID:39330374
